Organism: Xenopus tropicalis
Source: Alliance of Genome Resources disease annotations
Evidence codes: IEA electronic annotation

Associated genes (1):
- ripk1 (receptor interacting serine/threonine kinase 1): implicated via orthology, IEA based on RIPK1 (Hsa)

Disease: immunodeficiency 57
A primary immunodeficiency disease characterized by recurrent infections starting in the first year of life, lymphopenia, altered production of various cytokines, inflammatory polyarthritis, and chronic active inflammation of the digestive tract that has material basis in homozygous or compound heterozygous mutation in the RIPK1 gene on chromosome 6p25.2.
Identifier: DOID:0111952
Synonyms: IMD57; immune dysregulation-inflammatory bowel disease-arthritis-recurrent infections-lymphopenia syndrome; immune dysregulation-inflammatory bowel disease-arthritis-recurrent infections syndrome; immunodeficiency 57 with autoinflammation
Parent terms: is a autosomal recessive disease; is a primary immunodeficiency disease
